# Mesenchymal Glioblastoma

Organism: Homo sapiens
Source: DisGeNET, all sources
Class: Neoplastic Process

Score below 0.1, mostly text-mined (21):
ANGPT2, ANXA2, AXL, CD44, EGF, EPHB2, MSR1, NF1, MAPK1, PSAP, CCL5, SPP1, TGFB1, TP53, WNT5A, HDAC4, OLIG2, YAP1, KLRK1, KLRC4-KLRK1, HIF1A-AS2

UMLS: C3829122
